Organism: Arabidopsis thaliana
Source: Plant Cistrome DAP-seq (O'Malley et al. 2016) (part 1 of 2)
Assay: DAP-seq on native, methylated leaf genomic DNA
Peaks: 14356
Target rule: peak summit from 1,000 bp upstream to 200 bp downstream of the gene start

Genes with a peak near their start (5085):
A/N-InvB, A/N-InvD, AAC1, AAC2, AAE11, AAE17, AAK6, AAP3, AAP7, AARE, AATP1, ABA2, ABA4, ABC1, ABCA7, ABCB11, ABCB12, ABCC11, ABCC3, ABCC4, ABCC8, ABCD1, ABCG1, ABCG14, ABCG25,
ABCG3, ABCG9, ABCI14, ABCI9, ABI1, ABI3, ABO5, ACA1, ACA10, ACA2, ACBP3, ACHT4, ACHT5, ACL, ACL5, ACLA-3, ACR10, ACR8, ACS, ACS7, ACT8, ACT9, ACX5, ADF10, ADF5,
ADR1, ADR1-L2, ADT2, AFB4, AFH14, AFP2, AGC2-1, AGD6, AGD8, AGF1, AGF2, AGL12, AGL13, AGL15, AGL18, AGL24, AGL28, AGL41, AGL56, AGL6, AGL61, AGL62, AGL65, AGL71, AGL72,
AGL8, AGL85, AGL86, AGL90, AGL99, AGO10, AGO3, AGO7, AGP24, AGP27, AGP31, AGP41, AGT3, AHP1, AHP3, AIG2L, AIL5, AIL7, AILP1, AIP2, AIRP1, AKINBETA1, AL2, AL4, AL6,
ALA1, ALB1, ALB3, ALDH12A1, ALDH2B4, ALIS1, ALL1, ALMT9, AMT1;2, ANAC087, ANL2, ANNAT4, ANT, ANX1, AO, AOS, AOX1C, AP2, AP3, APC2, APC8, APG3, APK3, APL4, APO1,
APRL6, APRL7, APS2, AR192, AR401, ARA4, ARABIDILLO-2, ARASP, AREB3, ARF1, ARF11, ARF17, ARF19, ARF2, ARF3, ARF4, ARF9, ARFB1A, ARI15, ARIA, ARK3, ARL2, ARLA1D, ARO1, ARO4,
ARP4, ARP9, ARR15, ARR3, ARR7, AS1, ASA1, ASD2, ASE1, ASE2, ASF1B, ASHH1, ASHH4, ASP1, AT-HSFA7B, AT-HSFB2B, AT1G01320, AT1G01390, AT1G01500, AT1G01830, AT1G01840, AT1G02070, AT1G02074, AT1G02150, AT1G02260,
AT1G02320, AT1G02360, AT1G02380, AT1G02391, AT1G02470, AT1G02710, AT1G03040, AT1G03440, AT1G03560, AT1G03620, AT1G03730, AT1G03830, AT1G04000, AT1G04030, AT1G04330, AT1G04430, AT1G04500, AT1G04660, AT1G04684, AT1G04990, AT1G05120, AT1G05140, AT1G05280, AT1G05290, AT1G05520,
AT1G05540, AT1G05640, AT1G05675, AT1G05710, AT1G05740, AT1G05790, AT1G05910, AT1G06020, AT1G06050, AT1G06060, AT1G06148, AT1G06149, AT1G06210, AT1G06340, AT1G06360, AT1G06440, AT1G06450, AT1G06475, AT1G06550, AT1G06560, AT1G06810, AT1G06840, AT1G06890, AT1G06900, AT1G07030,
AT1G07120, AT1G07200, AT1G07210, AT1G07220, AT1G07280, AT1G07300, AT1G07473, AT1G07476, AT1G07480, AT1G07520, AT1G07650, AT1G07680, AT1G07690, AT1G07700, AT1G07710, AT1G07850, AT1G08050, AT1G08160, AT1G08165, AT1G08315, AT1G08670, AT1G08890, AT1G08940, AT1G09040, AT1G09250,
AT1G09260, AT1G09320, AT1G09410, AT1G09460, AT1G09510, AT1G09575, AT1G09580, AT1G09625, AT1G09812, AT1G09880, AT1G09980, AT1G10040, AT1G10050, AT1G10095, AT1G10120, AT1G10610, AT1G10750, AT1G10780, AT1G10790, AT1G11030, AT1G11070, AT1G11112, AT1G11120, AT1G11160, AT1G11185,
AT1G11210, AT1G11362, AT1G11370, AT1G11380, AT1G11660, AT1G11710, AT1G11730, AT1G11820, AT1G11960, AT1G11970, AT1G12080, AT1G12190, AT1G12380, AT1G12423, AT1G12440, AT1G12490, AT1G12500, AT1G12760, AT1G12805, AT1G12810, AT1G13000, AT1G13010, AT1G13040, AT1G13195, AT1G13200,
AT1G13230, AT1G13380, AT1G13480, AT1G13485, AT1G13605, AT1G13607, AT1G13670, AT1G13830, AT1G13920, AT1G13930, AT1G14010, AT1G14020, AT1G14040, AT1G14180, AT1G14340, AT1G14480, AT1G14518, AT1G14688, AT1G14755, AT1G14770, AT1G14820, AT1G14910, AT1G14970, AT1G15002, AT1G15010,
AT1G15060, AT1G15090, AT1G15160, AT1G15240, AT1G15270, AT1G15280, AT1G15370, AT1G15420, AT1G15430, AT1G15450, AT1G15490, AT1G15670, AT1G15757, AT1G15760, AT1G15850, AT1G15860, AT1G15940, AT1G16080, AT1G16210, AT1G16220, AT1G16310, AT1G16500, AT1G16515, AT1G16520, AT1G16570,
AT1G16630, AT1G16635, AT1G16650, AT1G16670, AT1G16680, AT1G16750, AT1G16820, AT1G16840, AT1G16905, AT1G16930, AT1G17340, AT1G17570, AT1G17930, AT1G17960, AT1G18210, AT1G18290, AT1G18382, AT1G18720, AT1G18740, AT1G18745, AT1G18770, AT1G18773, AT1G18810, AT1G18871, AT1G19000,
AT1G19010, AT1G19160, AT1G19170, AT1G19320, AT1G19330, AT1G19340, AT1G19430, AT1G19530, AT1G19600, AT1G19930, AT1G19970, AT1G20210, AT1G20360, AT1G20410, AT1G20500, AT1G20530, AT1G20540, AT1G20550, AT1G20670, AT1G20680, AT1G20800, AT1G20810, AT1G20823, AT1G20870, AT1G20890,
AT1G20910, AT1G20970, AT1G21000, AT1G21090, AT1G21140, AT1G21400, AT1G21420, AT1G21500, AT1G21520, AT1G21530, AT1G21660, AT1G21740, AT1G21800, AT1G21810, AT1G21835, AT1G21960, AT1G21975, AT1G22060, AT1G22065, AT1G22230, AT1G22440, AT1G22600, AT1G22610, AT1G22630, AT1G22660,
AT1G22810, AT1G22830, AT1G22882, AT1G23130, AT1G23149, AT1G23150, AT1G23180, AT1G23270, AT1G23440, AT1G23450, AT1G23880, AT1G23910, AT1G23940, AT1G24000, AT1G24030, AT1G24095, AT1G24130, AT1G24210, AT1G24320, AT1G24330, AT1G24388, AT1G24420, AT1G24575, AT1G24577, AT1G25320,
AT1G25500, AT1G25570, AT1G26180, AT1G26190, AT1G26240, AT1G26380, AT1G26450, AT1G26540, AT1G26558, AT1G26580, AT1G26610, AT1G26680, AT1G26790, AT1G26798, AT1G26930, AT1G27135, AT1G27160, AT1G27170, AT1G27200, AT1G27250, AT1G27595, AT1G27690, AT1G27752, AT1G27900, AT1G28030,
AT1G28060, AT1G28080, AT1G28100, AT1G28120, AT1G28305, AT1G28306, AT1G28580, AT1G29290, AT1G29310, AT1G29520, AT1G29560, AT1G29670, AT1G29785, AT1G29790, AT1G29850, AT1G29950, AT1G29951, AT1G29952, AT1G29965, AT1G29980, AT1G30016, AT1G30050, AT1G30070, AT1G30250, AT1G30600,
AT1G30660, AT1G30780, AT1G30860, AT1G31040, AT1G31250, AT1G31310, AT1G31319, AT1G31370, AT1G31430, AT1G31440, AT1G31772, AT1G31940, AT1G32030, AT1G32090, AT1G32140, AT1G32280, AT1G32740, AT1G33170, AT1G33475, AT1G33790, AT1G33830, AT1G33950, AT1G34030, AT1G34320, AT1G34420,
AT1G34560, AT1G35350, AT1G36070, AT1G36095, AT1G36350, AT1G36380, AT1G36730, AT1G36732, AT1G36920, AT1G36925, AT1G36942, AT1G36950, AT1G36970, AT1G43145, AT1G43810, AT1G43910, AT1G44020, AT1G44542, AT1G44608, AT1G44790, AT1G44890, AT1G45010, AT1G45170, AT1G45180, AT1G46840,
AT1G47278, AT1G47317, AT1G47370, AT1G47480, AT1G47495, AT1G47497, AT1G48070, AT1G48080, AT1G48090, AT1G48200, AT1G48210, AT1G48220, AT1G48530, AT1G48540, AT1G48610, AT1G48830, AT1G48840, AT1G49032, AT1G49050, AT1G49170, AT1G49200, AT1G49230, AT1G49260, AT1G49310, AT1G49390,
AT1G49405, AT1G49470, AT1G49475, AT1G49840, AT1G50020, AT1G50100, AT1G50110, AT1G50325, AT1G50380, AT1G50470, AT1G50620, AT1G50660, AT1G50691, AT1G50730, AT1G50750, AT1G50820, AT1G50830, AT1G50980, AT1G51130, AT1G51200, AT1G51300, AT1G51340, AT1G51355, AT1G51400, AT1G51520,
AT1G51610, AT1G51730, AT1G51805, AT1G51820, AT1G51823, AT1G51970, AT1G52110, AT1G52130, AT1G52140, AT1G52300, AT1G52320, AT1G52342, AT1G52565, AT1G52820, AT1G53010, AT1G53030, AT1G53035, AT1G53050, AT1G53060, AT1G53070, AT1G53163, AT1G53366, AT1G53370, AT1G53430, AT1G53625,
AT1G53660, AT1G53780, AT1G53785, AT1G53980, AT1G54240, AT1G54310, AT1G54440, AT1G54460, AT1G54820, AT1G54980, AT1G55170, AT1G55200, AT1G55210, AT1G55265, AT1G55360, AT1G55525, AT1G55800, AT1G55950, AT1G56210, AT1G56385, AT1G56418, AT1G57610, AT1G57775, AT1G58037, AT1G58060,
AT1G58070, AT1G58090, AT1G58242, AT1G58400, AT1G58410, AT1G58420, AT1G58590, AT1G58602, AT1G59453, AT1G59550, AT1G59910, AT1G60060, AT1G60130, AT1G60160, AT1G60230, AT1G60640, AT1G60670, AT1G60783, AT1G60820, AT1G61090, AT1G61095, AT1G61105, AT1G61170, AT1G61230, AT1G61240,
AT1G61350, AT1G61370, AT1G61575, AT1G61600, AT1G61730, AT1G61750, AT1G61760, AT1G61840, AT1G61890, AT1G61920, AT1G62030, AT1G62045, AT1G62085, AT1G62170, AT1G62210, AT1G62220, AT1G62250, AT1G62305, AT1G62310, AT1G62870, AT1G62880, AT1G63105, AT1G63110, AT1G63230, AT1G63300,
AT1G63410, AT1G63480, AT1G63510, AT1G63520, AT1G63580, AT1G63720, AT1G63730, AT1G63740, AT1G63820, AT1G63830, AT1G63855, AT1G63960, AT1G64140, AT1G64142, AT1G64180, AT1G64195, AT1G64235, AT1G64290, AT1G64355, AT1G64580, AT1G64610, AT1G64625, AT1G64700, AT1G64760, AT1G64920,
AT1G65050, AT1G65160, AT1G65342, AT1G65560, AT1G65570, AT1G65780, AT1G65810, AT1G65830, AT1G66020, AT1G66070, AT1G66490, AT1G66500, AT1G66760, AT1G66860, AT1G67050, AT1G67238, AT1G67310, AT1G67325, AT1G67330, AT1G67340, AT1G67350, AT1G67360, AT1G67530, AT1G67623, AT1G67640,
AT1G67720, AT1G67800, AT1G68070, AT1G68220, AT1G68330, AT1G68380, AT1G68400, AT1G68430, AT1G68500, AT1G68568, AT1G68585, AT1G68820, AT1G68862, AT1G68920, AT1G68935, AT1G68940, AT1G68945, AT1G69030, AT1G69170, AT1G69250, AT1G69252, AT1G69290, AT1G69360, AT1G69420, AT1G69520,
AT1G69570, AT1G69572, AT1G69580, AT1G69790, AT1G69900, AT1G69910, AT1G69990, AT1G70030, AT1G70040, AT1G70100, AT1G70110, AT1G70120, AT1G70130, AT1G70200, AT1G70250, AT1G70270, AT1G70280, AT1G70380, AT1G70390, AT1G70400, AT1G70430, AT1G70470, AT1G70780, AT1G70782, AT1G70810,
AT1G70870, AT1G70944, AT1G70985, AT1G70990, AT1G71015, AT1G71020, AT1G71110, AT1G71690, AT1G71695, AT1G71828, AT1G71870, AT1G72010, AT1G72140, AT1G72210, AT1G72220, AT1G72230, AT1G72416, AT1G72490, AT1G72570, AT1G72580, AT1G72590, AT1G72600, AT1G72645, AT1G72720, AT1G72880,
AT1G72960, AT1G73066, AT1G73120, AT1G73130, AT1G73325, AT1G73380, AT1G73660, AT1G73740, AT1G73875, AT1G73900, AT1G74010, AT1G74120, AT1G74545, AT1G74630, AT1G74680, AT1G74790, AT1G75060, AT1G75070, AT1G75200, AT1G75210, AT1G75230, AT1G75295, AT1G75717, AT1G75760, AT1G75800,
AT1G75810, AT1G75890, AT1G76070, AT1G76140, AT1G76190, AT1G76270, AT1G76360, AT1G76380, AT1G76405, AT1G76440, AT1G76450, AT1G76460, AT1G76470, AT1G76580, AT1G76590, AT1G76620, AT1G76660, AT1G76700, AT1G76800, AT1G76910, AT1G76994, AT1G77020, AT1G77040, AT1G77060, AT1G77230,
AT1G77250, AT1G77290, AT1G77400, AT1G77405, AT1G77460, AT1G77480, AT1G77500, AT1G77560, AT1G77655, AT1G77670, AT1G77680, AT1G77810, AT1G77830, AT1G77840, AT1G77885, AT1G77890, AT1G77910, AT1G77940, AT1G78110, AT1G78180, AT1G78250, AT1G78480, AT1G78520, AT1G78810, AT1G78820,
AT1G78860, AT1G78865, AT1G78880, AT1G78882, AT1G78890, AT1G79020, AT1G79170, AT1G79520, AT1G79640, AT1G80040, AT1G80120, AT1G80133, AT1G80140, AT1G80220, AT1G80245, AT1G80360, AT1G80450, AT1G80510, AT1G80520, AT1G80530, AT1G80540, AT1G80580, AT1G80640, AT1G80690, AT1G80700,
AT1G80810, AT1G80831, AT1G80870, AT1G80930, AT1G80940, AT2G01023, AT2G01210, AT2G01220, AT2G01275, AT2G01370, AT2G01410, AT2G01422, AT2G01580, AT2G01680, AT2G01710, AT2G01800, AT2G01818, AT2G01820, AT2G01913, AT2G01990, AT2G02520, AT2G02700, AT2G02880, AT2G03250, AT2G03500,
AT2G03630, AT2G03770, AT2G03780, AT2G03810, AT2G03821, AT2G03822, AT2G03930, AT2G03933, AT2G04020, AT2G04037, AT2G04050, AT2G04070, AT2G04090, AT2G04230, AT2G04235, AT2G04675, AT2G05050, AT2G05270, AT2G05294, AT2G05330, AT2G05500, AT2G05510, AT2G05540, AT2G05580, AT2G05720,
AT2G05760, AT2G05830, AT2G05910, AT2G05914, AT2G05920, AT2G06500, AT2G07687, AT2G08986, AT2G10020, AT2G10537, AT2G10940, AT2G10965, AT2G11462, AT2G11620, AT2G12405, AT2G12461, AT2G13295, AT2G13450, AT2G13900, AT2G14045, AT2G14070, AT2G14160, AT2G14270, AT2G14290, AT2G14690,
AT2G14692, AT2G14900, AT2G15170, AT2G15270, AT2G15320, AT2G15590, AT2G15730, AT2G15760, AT2G15830, AT2G16018, AT2G16019, AT2G16020, AT2G16050, AT2G16200, AT2G16230, AT2G16240, AT2G16245, AT2G16594, AT2G16750, AT2G16880, AT2G16881, AT2G16980, AT2G17036, AT2G17442, AT2G17540,
AT2G17650, AT2G17760, AT2G17880, AT2G18070, AT2G18140, AT2G18162, AT2G18180, AT2G18570, AT2G18590, AT2G18670, AT2G18750, AT2G18770, AT2G18780, AT2G18910, AT2G18920, AT2G18930, AT2G18940, AT2G18969, AT2G19010, AT2G19210, AT2G19360, AT2G19400, AT2G19420, AT2G19440, AT2G19540,
AT2G19572, AT2G19582, AT2G19700, AT2G19710, AT2G19796, AT2G19850, AT2G20060, AT2G20100, AT2G20170, AT2G20320, AT2G20562, AT2G20613, AT2G20721, AT2G20722, AT2G20723, AT2G20725, AT2G20740, AT2G21080, AT2G21100, AT2G21130, AT2G21300, AT2G21550, AT2G21640, AT2G21670, AT2G21680,
AT2G21810, AT2G22050, AT2G22145, AT2G22270, AT2G22482, AT2G22520, AT2G22600, AT2G22660, AT2G22720, AT2G22730, AT2G22941, AT2G23040, AT2G23160, AT2G23360, AT2G23440, AT2G23520, AT2G23700, AT2G23780, AT2G23790, AT2G23890, AT2G24060, AT2G24140, AT2G24230, AT2G24250, AT2G24280,
AT2G24310, AT2G24330, AT2G24410, AT2G24420, AT2G24440, AT2G24545, AT2G24615, AT2G24617, AT2G24696, AT2G24700, AT2G24755, AT2G24800, AT2G24810, AT2G24834, AT2G24945, AT2G24950, AT2G25070, AT2G25220, AT2G25320, AT2G25430, AT2G25460, AT2G25480, AT2G25482, AT2G25565, AT2G25590,
AT2G25650, AT2G25690, AT2G25780, AT2G25790, AT2G25830, AT2G26030, AT2G26160, AT2G26230, AT2G26267, AT2G26270, AT2G26340, AT2G26380, AT2G26511, AT2G27090, AT2G27130, AT2G27140, AT2G27228, AT2G27280, AT2G27310, AT2G27402, AT2G27500, AT2G27505, AT2G27560, AT2G27570, AT2G27650,
AT2G27680, AT2G27700, AT2G27710, AT2G28060, AT2G28085, AT2G28140, AT2G28220, AT2G28270, AT2G28310, AT2G28315, AT2G28320, AT2G28410, AT2G28480, AT2G28580, AT2G28660, AT2G28690, AT2G28780, AT2G28810, AT2G28870, AT2G29250, AT2G29320, AT2G29790, AT2G29810, AT2G29995, AT2G30050,
AT2G30160, AT2G30220, AT2G30350, AT2G30362, AT2G30450, AT2G30460, AT2G30540, AT2G30650, AT2G30690, AT2G30700, AT2G30933, AT2G30940, AT2G30942, AT2G30960, AT2G31271, AT2G31335, AT2G31390, AT2G31480, AT2G31490, AT2G31540, AT2G31820, AT2G31920, AT2G31930, AT2G31940, AT2G32000,
AT2G32090, AT2G32110, AT2G32190, AT2G32210, AT2G32240, AT2G32275, AT2G32280, AT2G32310, AT2G32315, AT2G32487, AT2G32520, AT2G32760, AT2G32788, AT2G32795, AT2G32820, AT2G32850, AT2G32885, AT2G33170, AT2G33400, AT2G33435, AT2G33520, AT2G34020, AT2G34080, AT2G34110, AT2G34140,
AT2G34150, AT2G34186, AT2G34190, AT2G34200, AT2G34240, AT2G34290, AT2G34350, AT2G34380, AT2G34400, AT2G34540, AT2G34585, AT2G34590, AT2G34670, AT2G34730, AT2G34890, AT2G34950, AT2G35155, AT2G35170, AT2G35310, AT2G35360, AT2G35540, AT2G35680, AT2G35733, AT2G35736, AT2G35820,
AT2G35880, AT2G36340, AT2G36410, AT2G36500, AT2G36520, AT2G36550, AT2G36570, AT2G36600, AT2G36710, AT2G36916, AT2G37030, AT2G37050, AT2G37100, AT2G37200, AT2G37420, AT2G37520, AT2G37530, AT2G37600, AT2G37610, AT2G37880, AT2G37900, AT2G37910, AT2G37930, AT2G38150, AT2G38240,
AT2G38250, AT2G38255, AT2G38370, AT2G38410, AT2G38420, AT2G38510, AT2G38600, AT2G38610, AT2G38800, AT2G38920, AT2G38995, AT2G39240, AT2G39280, AT2G39300, AT2G39320, AT2G39410, AT2G39445, AT2G39710, AT2G39790, AT2G39795, AT2G39850, AT2G39851, AT2G39855, AT2G39870, AT2G39950,
AT2G39980, AT2G40081, AT2G40110, AT2G40120, AT2G40130, AT2G40233, AT2G40260, AT2G40290, AT2G40360, AT2G40400, AT2G40435, AT2G40480, AT2G40520, AT2G40560, AT2G40570, AT2G40620, AT2G40630, AT2G40650, AT2G40815, AT2G40820, AT2G40910, AT2G41060, AT2G41250, AT2G41330, AT2G41390,
AT2G41550, AT2G41620, AT2G41640, AT2G41800, AT2G41835, AT2G41905, AT2G41950, AT2G41980, AT2G42030, AT2G42080, AT2G42100, AT2G42170, AT2G42300, AT2G42320, AT2G42340, AT2G42350, AT2G42360, AT2G42720, AT2G42955, AT2G42970, AT2G42975, AT2G43018, AT2G43090, AT2G43110, AT2G43120,
AT2G43160, AT2G43420, AT2G43440, AT2G43445, AT2G43730, AT2G43795, AT2G43945, AT2G43990, AT2G44000, AT2G44120, AT2G44130, AT2G44210, AT2G44220, AT2G44280, AT2G44300, AT2G44304, AT2G44310, AT2G44360, AT2G44430, AT2G44581, AT2G44670, AT2G44760, AT2G45126, AT2G45300, AT2G45340,
AT2G45434, AT2G45460, AT2G45540, AT2G45590, AT2G45750, AT2G45820, AT2G46200, AT2G46230, AT2G46250, AT2G46380, AT2G46455, AT2G46460, AT2G46630, AT2G46810, AT2G46890, AT2G46900, AT2G47250, AT2G47390, AT2G47500, AT2G47790, AT2G47960, AT2G48030, AT2G48080, AT3G01060, AT3G01310,
AT3G01325, AT3G01450, AT3G01572, AT3G01690, AT3G01710, AT3G01720, AT3G01730, AT3G01750, AT3G01810, AT3G01870, AT3G01920, AT3G01960, AT3G02070, AT3G02120, AT3G02220, AT3G02290, AT3G02360, AT3G02370, AT3G02400, AT3G02490, AT3G02500, AT3G02620, AT3G02715, AT3G02770, AT3G02880,
AT3G02910, AT3G03000, AT3G03240, AT3G03270, AT3G03272, AT3G03280, AT3G03350, AT3G03440, AT3G03550, AT3G03700, AT3G03726, AT3G03770, AT3G03790, AT3G03880, AT3G04130, AT3G04470, AT3G04545, AT3G04590, AT3G04600, AT3G04700, AT3G04732, AT3G04960, AT3G05050, AT3G05220, AT3G05230,
AT3G05320, AT3G05327, AT3G05450, AT3G05460, AT3G05540, AT3G05545, AT3G05570, AT3G05600, AT3G05602, AT3G05640, AT3G05725, AT3G05770, AT3G05910, AT3G05936, AT3G05937, AT3G06019, AT3G06070, AT3G06090, AT3G06145, AT3G06150, AT3G06210, AT3G06330, AT3G06390, AT3G06435, AT3G06455,
AT3G06620, AT3G06670, AT3G06770, AT3G06890, AT3G07115, AT3G07120, AT3G07320, AT3G07340, AT3G07500, AT3G07510, AT3G07568, AT3G07620, AT3G07690, AT3G07760, AT3G07790, AT3G07810, AT3G07820, AT3G07870, AT3G07930, AT3G08570, AT3G08600, AT3G08610, AT3G08620, AT3G08650, AT3G08660,
AT3G08762, AT3G08943, AT3G08947, AT3G09010, AT3G09085, AT3G09160, AT3G09310, AT3G09340, AT3G09360, AT3G09380, AT3G09440, AT3G09505, AT3G09800, AT3G09970, AT3G09980, AT3G10015, AT3G10120, AT3G10185, AT3G10330, AT3G10770, AT3G10780, AT3G10880, AT3G10915, AT3G10930, AT3G10990,
AT3G11000, AT3G11180, AT3G11210, AT3G11230, AT3G11390, AT3G11402, AT3G11740, AT3G11760, AT3G11773, AT3G11830, AT3G11860, AT3G11880, AT3G11930, AT3G12040, AT3G12180, AT3G12470, AT3G12730, AT3G12760, AT3G12835, AT3G12840, AT3G12915, AT3G12950, AT3G13000, AT3G13061, AT3G13062,
AT3G13180, AT3G13310, AT3G13480, AT3G13500, AT3G13594, AT3G13630, AT3G13650, AT3G13660, AT3G13700, AT3G13800, AT3G13820, AT3G13880, AT3G13910, AT3G13930, AT3G13990, AT3G14100, AT3G14172, AT3G14260, AT3G14410, AT3G14595, AT3G14730, AT3G14780, AT3G14840, AT3G14860, AT3G15180,
AT3G15300, AT3G15357, AT3G15380, AT3G15395, AT3G15420, AT3G15430, AT3G15440, AT3G15450, AT3G15578, AT3G15690, AT3G15720, AT3G15870, AT3G16010, AT3G16020, AT3G16070, AT3G16180, AT3G16220, AT3G16230, AT3G16280, AT3G16330, AT3G16350, AT3G16530, AT3G16552, AT3G16555, AT3G16560,
AT3G16660, AT3G16712, AT3G16800, AT3G16820, AT3G16880, AT3G16940, AT3G16970, AT3G17080, AT3G17120, AT3G17155, AT3G17160, AT3G17190, AT3G17250, AT3G17261, AT3G17270, AT3G17400, AT3G17490, AT3G17570, AT3G17580, AT3G17680, AT3G17740, AT3G17750, AT3G17770, AT3G17780, AT3G17800,
AT3G17920, AT3G17940, AT3G17950, AT3G18020, AT3G18420, AT3G18470, AT3G18500, AT3G18640, AT3G18700, AT3G18773, AT3G18900, AT3G18930, AT3G18940, AT3G18950, AT3G19030, AT3G19035, AT3G19070, AT3G19085, AT3G19100, AT3G19460, AT3G19500, AT3G19680, AT3G19790, AT3G19800, AT3G20015,
AT3G20030, AT3G20155, AT3G20260, AT3G20270, AT3G20380, AT3G20390, AT3G20490, AT3G20557, AT3G20730, AT3G20790, AT3G20898, AT3G20920, AT3G20930, AT3G20966, AT3G21080, AT3G21140, AT3G21338, AT3G21410, AT3G21600, AT3G21610, AT3G21620, AT3G21710, AT3G22020, AT3G22022, AT3G22070,
AT3G22072, AT3G22080, AT3G22090, AT3G22104, AT3G22270, AT3G22520, AT3G22580, AT3G22720, AT3G22723, AT3G22968, AT3G22970, AT3G23160, AT3G23170, AT3G23200, AT3G23320, AT3G23420, AT3G23910, AT3G23930, AT3G23955, AT3G23960, AT3G24040, AT3G24110, AT3G24250, AT3G24420, AT3G24518,
AT3G24535, AT3G24600, AT3G24700, AT3G25030, AT3G25120, AT3G25130, AT3G25190, AT3G25200, AT3G25210, AT3G25233, AT3G25240, AT3G25590, AT3G25660, AT3G25700, AT3G25727, AT3G25790, AT3G26040, AT3G26430, AT3G26460, AT3G26470, AT3G26511, AT3G26612, AT3G26747, AT3G26750, AT3G26760,
AT3G26770, AT3G27027, AT3G27040, AT3G27050, AT3G27150, AT3G27230, AT3G27320, AT3G27330, AT3G27340, AT3G27390, AT3G27400, AT3G27416, AT3G27420, AT3G27590, AT3G27630, AT3G27640, AT3G27700, AT3G27835, AT3G27884, AT3G28155, AT3G28243, AT3G28250, AT3G28310, AT3G28330, AT3G28530,
AT3G28540, AT3G28550, AT3G28580, AT3G28600, AT3G28610, AT3G28620, AT3G28690, AT3G28700, AT3G28715, AT3G28925, AT3G29034, AT3G29075, AT3G29255, AT3G29633, AT3G29797, AT3G30220, AT3G30230, AT3G30280, AT3G30345, AT3G30820, AT3G30841, AT3G32036, AT3G32160, AT3G33528, AT3G33530,
AT3G41761, AT3G42130, AT3G42660, AT3G42780, AT3G42830, AT3G42850, AT3G42860, AT3G42870, AT3G42940, AT3G43150, AT3G43250, AT3G43490, AT3G43610, AT3G43833, AT3G43900, AT3G44171, AT3G44280, AT3G44440, AT3G44760, AT3G44780, AT3G44820, AT3G44830, AT3G44955, AT3G44960, AT3G45160,
AT3G45230, AT3G45248, AT3G45252, AT3G45285, AT3G45330, AT3G45390, AT3G45400, AT3G45460, AT3G45525, AT3G45555, AT3G45630, AT3G45690, AT3G45810, AT3G45830, AT3G46190, AT3G46240, AT3G46300, AT3G46600, AT3G46690, AT3G46700, AT3G46720, AT3G46910, AT3G46990, AT3G47120, AT3G47130,
AT3G47150, AT3G47200, AT3G47400, AT3G47560, AT3G47570, AT3G47590, AT3G47800, AT3G47910, AT3G48060, AT3G48180, AT3G48200, AT3G48209, AT3G48230, AT3G48240, AT3G48390, AT3G48440, AT3G48480, AT3G48510, AT3G48770, AT3G48840, AT3G48970, AT3G48980, AT3G49060, AT3G49142, AT3G49150,
AT3G49307, AT3G49540, AT3G49650, AT3G49800, AT3G49810, AT3G49930, AT3G49950, AT3G50020, AT3G50050, AT3G50120, AT3G50190, AT3G50200, AT3G50350, AT3G50380, AT3G50390, AT3G50420, AT3G50430, AT3G50505, AT3G50650, AT3G50695, AT3G50710, AT3G50800, AT3G50808, AT3G50810, AT3G50880,
AT3G50910, AT3G50925, AT3G51057, AT3G51075, AT3G51150, AT3G51290, AT3G51320, AT3G51325, AT3G51340, AT3G51350, AT3G51620, AT3G51632, AT3G51690, AT3G51710, AT3G51720, AT3G51750, AT3G52072, AT3G52130, AT3G52230, AT3G52260, AT3G52270, AT3G52360, AT3G52480, AT3G52520, AT3G52561,
AT3G52580, AT3G52610, AT3G52748, AT3G52830, AT3G52900, AT3G52905, AT3G53065, AT3G53070, AT3G53170, AT3G53190, AT3G53235, AT3G53270, AT3G53560, AT3G53690, AT3G53820, AT3G53950, AT3G54070, AT3G54080, AT3G54120, AT3G54150, AT3G54160, AT3G54270, AT3G54290, AT3G54390, AT3G54410,
AT3G54550, AT3G54570, AT3G54625, AT3G54680, AT3G54740, AT3G54760, AT3G54780, AT3G54802, AT3G55080, AT3G55430, AT3G55720, AT3G55890, AT3G55930, AT3G55940, AT3G56370, AT3G56390, AT3G56408, AT3G56430, AT3G56480, AT3G56730, AT3G56760, AT3G56810, AT3G57010, AT3G57120, AT3G57160,
AT3G57250, AT3G57400, AT3G57450, AT3G57460, AT3G57470, AT3G57590, AT3G57640, AT3G57710, AT3G57720, AT3G57830, AT3G57930, AT3G57940, AT3G57950, AT3G57965, AT3G57990, AT3G58080, AT3G58150, AT3G58210, AT3G58290, AT3G58310, AT3G58320, AT3G58380, AT3G58420, AT3G58600, AT3G58630,
AT3G58720, AT3G58760, AT3G58770, AT3G58800, AT3G58877, AT3G58880, AT3G58890, AT3G59020, AT3G59040, AT3G59150, AT3G59230, AT3G59340, AT3G59350, AT3G59440, AT3G59540, AT3G59570, AT3G59580, AT3G59610, AT3G59620, AT3G59740, AT3G59765, AT3G59950, AT3G60075, AT3G60080, AT3G60320,
AT3G60450, AT3G60520, AT3G60590, AT3G60680, AT3G61010, AT3G61080, AT3G61310, AT3G61390, AT3G61610, AT3G61660, AT3G61670, AT3G61790, AT3G61820, AT3G61825, AT3G61898, AT3G61900, AT3G61920, AT3G61950, AT3G62010, AT3G62040, AT3G62050, AT3G62270, AT3G62380, AT3G62422, AT3G62460,
AT3G62790, AT3G62820, AT3G62870, AT3G62900, AT3G62930, AT3G62970, AT3G63003, AT3G63006, AT3G63020, AT3G63050, AT3G63070, AT3G63240, AT3G63270, AT3G63340, AT3G63450, AT3G63480, AT3G66652, AT4G00130, AT4G00165, AT4G00250, AT4G00270, AT4G00305, AT4G00560, AT4G00880, AT4G00890,
AT4G00893, AT4G00895, AT4G00910, AT4G00985, AT4G01130, AT4G01455, AT4G01460, AT4G01580, AT4G01593, AT4G01600, AT4G01671, AT4G01860, AT4G01865, AT4G01960, AT4G02030, AT4G02100, AT4G02200, AT4G02410, AT4G02425, AT4G02480, AT4G02540, AT4G02610, AT4G02620, AT4G02630, AT4G02660,
AT4G02800, AT4G02860, AT4G03010, AT4G03140, AT4G03230, AT4G03260, AT4G03440, AT4G03443, AT4G03566, AT4G03635, AT4G03827, AT4G04180, AT4G04200, AT4G04320, AT4G04460, AT4G04630, AT4G04650, AT4G04670, AT4G04960, AT4G04972, AT4G04980, AT4G05060, AT4G05170, AT4G05260, AT4G05497,
AT4G05523, AT4G05620, AT4G06490, AT4G06688, AT4G07786, AT4G08035, AT4G08039, AT4G08160, AT4G08170, AT4G08176, AT4G08460, AT4G08850, AT4G08940, AT4G08967, AT4G08990, AT4G09040, AT4G09070, AT4G09090, AT4G09130, AT4G09160, AT4G09340, AT4G09360, AT4G09462, AT4G09640, AT4G09660,
AT4G09880, AT4G09950, AT4G09965, AT4G09970, AT4G10160, AT4G10390, AT4G10480, AT4G10490, AT4G10507, AT4G10613, AT4G10630, AT4G10650, AT4G10680, AT4G10890, AT4G10925, AT4G10940, AT4G11120, AT4G11170, AT4G11430, AT4G11440, AT4G11450, AT4G11550, AT4G11670, AT4G11680, AT4G11690,
AT4G11810, AT4G11950, AT4G12060, AT4G12090, AT4G12450, AT4G12580, AT4G12820, AT4G12825, AT4G12830, AT4G12840, AT4G12850, AT4G12917, AT4G12950, AT4G13030, AT4G13130, AT4G13170, AT4G13450, AT4G13505, AT4G13590, AT4G13690, AT4G13990, AT4G14020, AT4G14090, AT4G14096, AT4G14165,
AT4G14200, AT4G14226, AT4G14250, AT4G14301, AT4G14342, AT4G14380, AT4G14403, AT4G14450, AT4G14490, AT4G14500, AT4G14740, AT4G14820, AT4G14930, AT4G15061, AT4G15430, AT4G15640, AT4G15650, AT4G15660, AT4G15670, AT4G15690, AT4G15700, AT4G15720, AT4G15830, AT4G15840, AT4G16000,
AT4G16140, AT4G16447, AT4G16451, AT4G16695, AT4G16748, AT4G16770, AT4G16807, AT4G16850, AT4G17085, AT4G17250, AT4G17280, AT4G17350, AT4G17505, AT4G17565, AT4G17585, AT4G17660, AT4G17670, AT4G17720, AT4G17760, AT4G17810, AT4G17940, AT4G17960, AT4G17998, AT4G18220, AT4G18340

Regulon: DAG2 binding targets
Family: C2C2dof
Product: Dof-type zinc finger DNA-binding family protein
GEO sample: GSM1925192
